# neuron cellular homeostasis (GO:0070050)

Organism: Drosophila melanogaster
Source: FlyEnrichr library GO Biological Process GeneRIF Predicted zscore
Set type: genes predicted for the term from their co-expression with genes already linked to it

Genes (106):
FMRFaR, tow, Alk, miple1, Dh44-R1, Scgbeta, Tace, aPKC, Rbp, AGO1, CRMP, elav, Sxl, mei-P26, sNPF, Dscam2, Ace, Actbeta, mGluR, cpo, Pka-C1, Cow, rk, Sema2b, Lar,
Ddc, hook, unc-104, lap, Cds, CASK, alphaSnap, Shal, ey, Rbfox1, Octalpha2R, TBPH, cmpy, PIP4K, dlg1, Syt1, pre-mod(mdg4)-AD, robo3, Rtnl1, comt, Eph, Syt4, Nlg3, Rh7, RabX4,
Aplip1, Schip1, Zyx, brp, ths, esn, Rab3, Cadps, Rab4, eIF4EHP, side, Syn, Plc21C, Hs3st-A, nSyb, Appl, tau, Nep3, Ggamma1, Sema1a, Lrrk, unc-13, Klp64D, jeb, fwe,
pan, CaMKII, Hs3st-B, gogo, Pur-alpha, pHCl-1, Klp68D, Nlg2, toy, shi, chn, Dop1R2, Ten-a, Dop1R1, Lis-1, futsch, Dll, dac, Gfrl, 5-HT1A, fred, Nrx-1, Lrp4, wit, Oamb,
Galphao, stan, Hr3, TkR86C, 2mit, Snap25
